Gene set: MP_ABNORMAL_IMMUNOGLOBULIN_V_D_J_RECOMBINATION
Species: Mus musculus
Database: MSigDB 2026.2.Mm, Mammalian Phenotype Ontology
Description: any anomaly in the process by which immunoglobulin V, D, and J or V and J gene segments, depending on the specific locus, are recombined within a single locus
Exact source: MP:0008755

Members (14):
Bcl11a, Dclre1c, Igkc, Iglc1, Nudcd3, Pax5, Polb, Poll, Polm, Prkdc, Rag1, Rag2, Skp2, Tcf3
